# positive regulation of antibacterial peptide biosynthetic process

Organism: Mus musculus
Source: Gene Ontology annotations
Aspect: biological process
Evidence codes: IDA direct assay

Any process that activates or increases the frequency, rate, or extent of antibacterial peptide biosynthesis.

Genes annotated directly (1):
- Nod2 (nucleotide-binding oligomerization domain containing 2): acts upstream of or within, IDA PMID:18167348

Identifier: GO:0006963
Synonyms: antibacterial peptide induction; antibacterial polypeptide induction; up regulation of antibacterial peptide biosynthetic process; up-regulation of antibacterial peptide biosynthetic process; upregulation of antibacterial peptide biosynthetic process
Parent terms: is a positive regulation of antibacterial peptide production; is a positive regulation of antimicrobial peptide biosynthetic process; is a regulation of antibacterial peptide biosynthetic process
Regulates: positively regulates antibacterial peptide biosynthetic process
Child terms with annotated genes: positive regulation of biosynthetic process of antibacterial peptides active against Gram-positive bacteria (1)
